# NONHSAG048995

Organism: Homo sapiens
Source: miEAA, NPInter mature

microRNAs (14):
hsa-miR-192-3p, hsa-miR-877-3p, hsa-miR-362-5p, hsa-miR-31-5p, hsa-miR-500b-5p, hsa-miR-326, hsa-miR-215-5p, hsa-miR-376b-3p, hsa-miR-376a-3p, hsa-miR-3529-5p, hsa-miR-330-3p, hsa-miR-300, hsa-miR-1224-3p, hsa-miR-381-3p
